Urinary_bladder (part 2 of 6)
Homo sapiens, Enrichr library Jensen TISSUES

Set type: genes or proteins expressed in a tissue or cell type
Resource: http://tissues.jensenlab.org/

Genes, continued:
TSPYL4, MRPS21, CALCOCO2, FXN, CDK5RAP2, FAM185A, RPS17, PAGE5, IL6ST, KCTD17, AMN1, ENPP1, TAPBP, SLC27A5, SNRPE, POLRMT, STK26, IRAK2, NFYC, CEACAM6, APOA5, DOCK5, RHOB, SHC2, TCL1A,
ZNF706, SPINDOC, POLB, TEK, EPHX2, TTC24, TOP1MT, ZDHHC17, CNTFR, RIPPLY2, SLC35A2, CCNT1, LAMP2, PPP1R7, FRK, ZNF517, ZKSCAN1, FJX1, LTBP2, HRC, PTGES3L-AARSD1, SEPTIN11, DOT1L, RAPGEF1, NKTR,
HEATR5B, AC002321, BBLN, GPR31, EIF5A, OGFR, ARRDC1-AS1, RAB3GAP2, HEXIM2, ENOX1, HOMER1, SNRPF, RPS11, CTSE, SAMTOR, TM9SF3, ETV1, YWHAQ, IL17RD, HSFX2, UROC1, RPS15A, VCPKMT, TATDN1, IMPDH1,
AP4B1, RANBP9, NUDCD1, FBXO31, GSE1, NDRG3, C4BPA, ALAS2, CD2BP2, SMIM19, FZD2, NAT2, NPR1, NTMT2, NEURL1, CYP27A1, PSMD10, CEBPE, BRAF, IDO1, ABCC8, STRIP1, PPBP, ANKRD33B, PCK1,
BRCA1, FOXP1, MGARP, CD2, SHH, ZNF563, CPT1C, FAM171A2, VMA21, LINC02693, CPT1B, NR1D1, GPR174, ARL5C, PASD1, UBR5, GABARAP, RIPPLY3, PLEKHG5, TRA2A, KCNA6, IL1RN, MYOT, SPATC1, SAP25,
GJC1, CSTPP1, HSPBP1, REC8, PKD1, FES, IFT20, TMEM37, FOXL1, SLC23A1, USP30, AP3M1, EHMT2, PPFIA3, TRAF4, FOXP3, POTEC, PGAP4, SCGB2B2, TP73, GMDS, CXCL10, PAH, TBC1D26, RAP1B,
SS18, DBH, SEMA5B, MGST2, ATF3, ADSS2, IL26, CECR2, FCER1G, GFRA3, NRBP2, SLTM, SRD5A1, KRT7, SSPN, LUZP2, NDUFS7, YWHAH, DDX56, S100A10, CLASRP, PPP1R12A, TET1, USP17L20, GLIS2,
ATP13A3, RNF214, CLDN15, GSPT2, GMPR, UBE4A, EEF2KMT, OAS3, EMCN, MTNAP1, LTBR, VPS26A, UBE2E2, GNB3, AGPS, MYH14, S100A11, ING4, MAGEF1, ZNF611, CENPQ, DPYSL2, F8A3, RFLNB, ACSM5,
ARSD, DDX39A, GSTT2, GLB1L, VIPR2, PGLYRP4, BBS10, ZNF77, MAFG, RABAC1, TAF1D, RBM17, CDC73, TASOR2, DNAJC11, NR2F2, AQP9, ATP6V1H, PADI4, FAM219A, TET3, ZNF141, GPR150, CFAP144P1, Q9H3C3,
ARHGEF16, CLDN12, RIPOR1, PROM1, EN1, SLC9A6, ZMYND10, NINJ1, SANBR, LILRA4, TBC1D3F, CDPF1, FOSB, TROAP, ARL6IP4, ZNF444, SMG9, BRI3, METTL17, CLEC3B, ZNF655, OR6N2, PIGB, SAP18, MED22,
FGF9, MAP10, KRT12, MEIS3, LIPJ, MDFIC, SYVN1, CIB2, IGF1R, CYP2S1, SEPTIN3, PPP1R27, GFOD2, KLF14, TFAP4, SEZ6, CXCL1, ARHGAP17, ATP10D, AIF1L, MRPL15, NAT1, HR, ARMCX2, ZNF772,
CEP70, PRRT4, RASGEF1C, PBDC1, LIPG, CSF2RB, CTSV, GGT7, SERP1, C1orf174, TIMMDC1, FLOT2, SLC38A4, TTC23, NRF1, CRYBG1, PRRG3, LINC03042, UNC93B1, SYCP3, BLM, PRR13, TTC9C, PTP4A1, PTPRQ,
APOBEC3C, COX5A, PHAX, CCDC150, ETV5, TESPA1, HDAC3, SLC10A3, TNPO3, B4DUG6, CDC45, CLIC6, NUTF2, NMS, MRTFB, TRAFD1, C9JYP6, C11orf96, ATP6V1A, ZNF274, SHISA6, IL16, TIGIT, LYZL4, TSLIG3A,
MFSD11, RDH12, SNX19, MAPK14, TCOF1, ENTPD2, C20orf144, CCDC169, ADCY4, EEF1AKMT1, DPM1, AKAP1, LRBA, LRRC9, CXCL3, FANCB, LSM10, TRNAU1AP, DCBLD2, ATP11B, TMEM234, SCGB1D4, ASPN, ORM1, MEI1,
PRR15L, BPNT1, SPAG1, MYH2, SMN1, PPP1R26, PDGFD, SLC12A7, ETV3, FMNL3, NTAQ1, CBR4, RPF2, LAPTM4B, FOXF1, CCDC15, HPS6, SLC6A7, MACROD2, CD163L1, MAEL, GARIN6, SLC67A1, EIF4E3, REPS1,
KLHDC7A, MCTS1, SRSF1, HARBI1, C5orf47, MT-ND6, TBC1D32, ZBTB8A, RMDN2, TCHH, PLA2G10, NBPF20, ZNF805, MTHFD2L, LLGL2, NRSN1, SLMAP, YIPF7, ITGA1, DARS1, NCOA1, SNAP91, ZNF721, GID4, PIK3AP1,
APOBEC3H, NIPSNAP2, TMEM11, CD244, DNAH6, HESX1, DHH, BLACE, ZNF789, FEZ2, FZR1, FSD1L, CDC6, DUSP15, ITLN1, BEND4, LCORL, CPN2, LENG9, FKBP5, CCNDBP1, SPMIP4, H2BC4, LRRTM1, BASP1,
NEMP2, PSME2, MPL, MFSD6L, GADD45G, OR10J3, TRIP11, ZNF208, TNFSF18, CENPK, CLK1, CHST11, XAGE1B, ECPAS, PDE1B, KCTD16, ARG2, MMRN2, RNF185, TLE1, SPANXD, CDH3, MINK1, DOCK9, KPRP,
PPP3CB, FAM153A, CLIC4, PAK5, TBX3, PTGER2, CEACAM19, GGH, TMEM144, MORN2, DNAH1, LYL1, TRIM11, METTL2A, CYP7A1, DDX4, ZNF157, ARL13B, SLC31A2, FCSK, SETD9, ANTXR2, ZNF726, VMA12, CREB3L3,
DAW1, TTC39C, HDX, BRIX1, CPB2, BAG1, CTTNBP2NL, DNAAF3, XYLT1, LMO2, TTC31, DHFR2, MCRIP2, MIS12, PRAMEF7, PHLPP1, ADIPOR1, NDUFB8, ZBTB43, CCNT2, SCN7A, H3C4, LRRC52, NCDN, CCSER1,
GNL3, ARHGAP6, OAT, RPL3L, BEX5, COL28A1, ACHE, GPRASP1, DHX38, NIBAN3, SCARA3, RPS21, CCDC159, DIS3L, SLC9C2, NAXD, TRAF6, PRKCZ, QTRT2, SIX5, WDR36, HARS1, LAT, HHEX, ACP3,
TNN, ACO1, COG5, PLA2G7, CYSLTR2, EFHC2, KIFC1, TRAPPC1, CFAP20, EXOSC2, MRPL37, TXNDC16, HCAR1, GAPDHS, FUT6, GPR68, TCP11L1, TRIM32, CLEC18C, NPR3, CCDC181, LRRC66, SHMT2, RAB6A, RPS12,
RASL12, SCARB1, MIMS2, YWHAE, GABPA, SLC27A4, GTF2F1, SORBS2, GIPC1, PSMD8, ZNF107, STX7, SOD1, SLC35H1, GRHL3, WTAP, WDR77, RPP21, ZNF57, CHLSN, ARMCX1, TMEM107, HSPA14, SENP8, TSN,
ZNF507, TMEM216, LIN7A, UBR3, RNF145, L3HYPDH, PLCL2, PANK3, INHBB, YIF1A, CCDC141, TM2D3, MOCS1, GTPBP4, ZFYVE9, HSPB3, LRATD2, CTBP2, STPG1, PDE5A, CENPL, RBL1, PLPP5, MROH6, GLIPR1L2,
SRPK2, AP2M1, PTGS2, DVL2, ZC3HAV1, RNF152, RPA2, SMIM24, HYKK, SDHAF2, A-575C2, ZNF66, TPM4, TP53BP2, HYI, CD247, FLVCR1, NFKBIL1, SERPINB5, RNF121, SLIT2, CCK, GASK1A, A8MUH5, NSMAF,
EIF3I, ZNF875, SIGLEC9, MAF, ACTL7A, BRD10, TBL2, RXRA, SENP5, PMPCB, MYO9B, MBD5, SLC28A3, SERTAD2, PCYT1B, SGO2, CCDC39, BFSP1, TMEM235, HP1BP3, BCL10, HS6ST3, SASS6, FSTL5, GOLM2,
ESYT1, LRRC75B, SHISA2, ING3, TMA7, CFDP1, ZNF804A, XAGE3, CBR1, ZNF577, SCO1, SNRNP48, FAM53A, USP53, ANKRD50, MVB12B, SNX25, CCDC68, TFCP2L1, ZDHHC2, CDK2, POLD3, NDUFS2, KRR1, TMPRSS11D,
ACP2, NCBP1, ZDHHC16, ZNF180, ADAM7, MYH7, LGMN, ATG3, PDIA6, CCDC163, DDX10, CD40LG, SLC17A3, RPL38, FBXL5, SPTB, H3C10, C18orf63, AMDHD2, CLPX, EIF3F, STRN3, SHB, STAT5B, TUBGCP3,
WASF1, CHMP2B, TWNK, STRC, ARL8A, RBM43, UGGT1, ZCCHC24, CFAP126, TIFA, RNF19A, GAS7, ZNRD2, JAK2, SPTLC3, APOE, SQOR, GUCD1, ATP5F1E, ZNF17, AKAP10, BOD1, KRT3, TBC1D19, CRISP3,
MANEAL, CREBZF, COX8A, ADAMTSL5, NPM2, CRELD1, TPD52L2, MEA1, CDRT4, OR6B1, MOCOS, ODF2L, PPFIA4, CREBBP, FMNL2, PRCP, LHX6, CINP, TEKT2, TBX10, UBL4B, SLC25A19, ATXN3L, GINS4, GCLM,
INTS6, ERLEC1, CS, ARHGAP40, DSC2, HAS3, PDE9A, JMJD1C, PUS1, PIAS3, TYW1, SEMA4A, ZNF467, CTTNBP2, LUC7L3, RCCD1, RPL37A, APOL4, HOXA9, GOLGA8R, PRODH, NDUFS4, ZDHHC6, TMEM53, SH2D6,
SLC45A3, GBP5, IGFLR1, GYPC, RNF146, IP6K1, TAAR1, APEX1, HNRNPF, DNLZ, MAPT, ZNF415, PDCD6IP, VWA8, DHX57, IFT122, KCTD4, PGAM4, GPSM2, TSHZ3, CHML, ELOVL5, LYPLA2, DPP7, SERPINA7,
ZNF83, HNMT, CD8A, DSP, XPNPEP3, ARPC5L, MAPK4, DGKE, ST8SIA4, SKOR1, VPS33B, FCGR1BP, DUOXA2, EXOC1, CDCA5, GJD3, TTI1, CCL13, ZP3, OBSL1, FAM3C, BCOR, CCT6A, PCGF5, CTDP1,
RPS27, ARHGEF26, MAU2, FAM180B, OGFRL1, TST, TMEM203, ATXN3, TNFAIP2, CCNI, OR5V1, RPS19, CST4, AMH, TAL1, LYG1, NME3, P2RY13, RUNDC3B, CABIN1, MAP3K3, AKR1B1, RFC2, NENF, RBBP7,
GNA12, ZNF812P, LHFPL6, CD151, PXYLP1, ARHGEF19, DSTYK, MYL2, GDF5, LMNTD1, ATF7IP2, DDX51, IBA57-DT, CREB1, RAB3B, MINDY3, FFAR2, MYO1G, SH2D3A, POLD4, TSHZ1, HMGB2, IK, IL17RB, ARL2,
ST18, DDX18, SIN3A, GCHFR, OSTF1, ATRAID, TMEM52, XPNPEP1, PHAF1, ZNF841, SDF2, LRFN2, ENO3, ZNF185, SLC45A4, PTGR2, PRMT6, HMG20A, PER2, NPAS2, RAD51B, PLD1, SLC30A2, RARA, NEDD4L,
PCDHGC4, TTYH2, CCT6B, SYNC, CREBRF, ARHGAP45, TRPT1, DNPEP, KLF10, AMOTL2, AP2A1, ILKAP, CNTN5, MOB3A, DZANK1, SLC60A1, GPR45, SNAP47, SACK1C, AHR, FRMD7, PARP1, SMIM29, CPOX, TMEM232,
SLC16A12, F8A2, RPL27A, AGTPBP1, ZFP36, LCLAT1, MMP8, PTPN12, EPSTI1, ZNHIT1, NPAT, RAD51AP1, C8A, RRP9, ZNF155, ACTN4, CXCL2, TTC23L, TNFRSF13B, AMY1B, ZNF418, NHLH1, SRSF3, FKBP1C, BCL2L12,
ZMYM3, MLX, PSMA1, PCMT1, GREM1, UBE2D1, CAMK2D, KCNA2, NISCH, CCNE2, PPDPF, SLC9A4, ZNF235, PELI1, CFAP65, TEX56P, PTTG1, IER3IP1, UTP14C, OR51G1, MAP2K7, COX6B1, PCNX2, ENSA, CYSRT1,
LINC01588, NEURL2, ALOX12B, BCAS2, PDE12, TRIM7, N4BP3, KIAA1328, TSACC, CCL3L1, IDH3B, ALG1, AMOTL1, HLCS, DENND5A, GARNL3, MTF1, ZNF354A, SAA4, RC3H1, ARMC8, SPP2, SOCS6, ARHGAP42, RPL10L,
SLCO4C1, ZSWIM7, HAL, HEATR6, LCK, RNASEH2B, MTREX, SLC35F2, CCDC137, ZNF79, CAV2, TUBG2, PKMYT1, TUT4, IGFBP7, PPWD1, TMEM8B, TMEM218, APBA2, TRIB1, HBA1, VAPB, SKIC3, LRRTM2, REXO2,
FBXO34, CNGA2, SPEF1, MARK2, USP10, ZSWIM5, NID1, MRRF, HAPLN1, COPZ2, FBXO24, KRT222, NAE1, TCAIM, NOD1, MIA2, ZWINT, ABHD14B, ICA1, FOSL2, RIC8B, HMCN1, DAB1, C1GALT1, COG1,
ANAPC11, ALDH1L1, NFYA, SCYL2, CCSAP, H3BQZ7, NPNT, NAV1, ZNF426, SLAMF9, PUS3, PABPC5, MYCBP2, TTC4, BPTF, GSC2, CERS2, LY9, TAPT1, ZNF436, REG1A, GYG1, FASTKD5, AIFM1, ITM2C,
ZNF675, CSDE1, SLC41A2, METTL22, OSBPL5, CRACR2A, NUMB, GOLGA7, PTF1A, CFAP45, ELF5, TNFRSF4, FBP2, LOC100996643, DCAF4, SCOC, MTCL3, ILRUN, GEMIN2, CBLIF, SSBP2, KCTD11, PLEKHA4, LMNA, TULP3,
PIGZ, CBFB, NFRKB, HNF1B, P2RX5, TIMM50, DPT, SLC15A4, BRAP, DUOXA1, CCDC27, SKA3, ZNF662, TAFA2, ANO1, EIF4EBP3, FAM177A1, RYK, METTL5, PALS1, LDB1, SAV1, RPL15, ZNF593, ITPRIPL1,
OTP, RIPPLY1, LRRC3B, SH3BGR, LHCGR, STKLD1, EPCAM, RAPGEFL1, SLC23A2, MYPN, VEZF1, TCEAL8, AFAP1, PMS1, COL9A2, RMND5A, LKAAEAR1, ERBB2, ZNF181, CTSD, SCUBE1, PROS1, ACAA2, TRUB2, SLC60A2,
HYAL2, CEBPD, LHX5, AKAP8, L1TD1, ANKRD13C-DT, NUP42, UBN1, NRCAM, AFG3L2, ZNF503, XPO5, HSPA8, NRIP2, OSBP, SCP2D1-AS1, PCDHB10, PPM1L, OTX2, SDHA, FAAP20, HEMK2, FBXO11, NACAD, COL2A1,
PEX10, TLE2, ASAP1, GOLGA5, ANKEF1, SMIM10, INTS15, IGF2BP1, SCML1, F2Z313, GTPBP6, VPS50, MRPL21, RRAGB, CRACR2B, NFIX, ZMPSTE24, PDZRN3, ZXDA, FADD, ILDR1, KRT85, PCDHB5, ALMS1, UQCC4,
LDLR, NAIF1, BTG1, SLITRK3, HOGA1, RYR3, HDHD3, ADRB2, SAXO5, LRRC59, HPN, USP19, GKAP1, FRMPD1, ANXA7, ARAF, DNM2, CLCN2, EIPR1, CT47A2, FMR1, DLK2, MAPRE2, AGBL3, FGFR3,
TSHR, MRPL40, TRPM2, PRKAG2, EAPP, NAXE, SGPL1, H1-6, MAGI1, ZDHHC23, ITGA11, PPP1R8, IQSEC1, ZNF548, GOLGB1, CDH2, TPI1, IPO4, PTGR1, TOR1B, NGLY1, OCIAD2, SRSF12, TLNRD1, F13B,
SLITRK1, LYSET, GOLPH3L, DCTN2, RPL18, NCCRP1, ARL13A, ELF2, FASTK, FHIP1B, VPS16, PLEKHG1, DAZAP2, KIAA0753, ACAP2, LEO1, POLR3GL, GTF2I, SCAF11, FNDC7, PMS2, GPX5, TNPO1, HMGCLL1, CADM4,
ROPN1B, CLEC7A, AKTIP, DCAF13, TGM2, MED19, HSPA4L, NT5DC3, KIF20B, C5orf34, ECE2, NUDT5, DMTN, C19orf48P, BTBD9, DNAJC12, IL3RA, TMEM132B, SLC6A3, UBR7, ARRDC3, DAZAP1, MROH1, TICAM1, LMO4,
OAF, BICDL2, GOLT1A, LRCH4, CRY2, MTR, GMFG, HSPB2, P2RY10, TTK, RGP1, LMBR1, AL137798, B3GALNT1, FBXO5, MOB3C, ROBO2, AHI1, CYS1, FBXW10B, MAGEA10, ZNF439, OSBPL9, CNGA1, CRTC1,
SLC25A25, SENP1, UBA7, STAU2, NPHP3, ZFP62, SFXN5, KPNA6, HOXC10, POLR2I, TRMT10B, ASNSD1, KCNAB3, MSMP, NUTM1, TLR10, PRG3, LARP7, MYLIP, JUND, SUCLG1, KIAA1614, TBCEL, TES, NPY2R,
CIT, NUFIP2, ABRA, FCRL2, LORICRIN, SLC43A3, GPR179, FER1L6, PAF1, UBR4, RCBTB1, SF3A2, ONECUT2, PLXNC1, SYNE2, BACH2, TBX18, ALOX5, TNNI3, NPFFR1, LILRA5, BHLHE40, TAF1B, DCPH1, SRPK3,
CFAP299, RBM6, VAT1L, HAUS4, RAB4B, GPM6A, PABPC1L, RANBP6, PHC2, TTI2, ZYX, L3MBTL4, CDK5RAP3, SLC25A42, NR1I3, DCLRE1B, CSNK2A1, INPP4B, TOX4, TERB2, USO1, TMEM214, ZNF569, THAP2, PHTF2,
SHISA5, SASH3, PTPRS, RAPGEF4, CREB3L4, NAB1, ZNF717, ACP1, ZFYVE27, MAP3K20, ZNF747, SMPD2, MTCH1, PLCH2, KLRC3, KLC4, TMEM256, PRORP, AP3B1, COG6, ARHGAP31, GPX8, HNRNPUL2, SNCG, HIVEP1,
EXTL3, RBM41, ADIRF, TMSB10, ABCC9, ADGRD1, AUH, NDFIP1, PTGES, CCDC190, GJB4, SERPINF2, ELOF1, TEX30, SSR3, CLEC10A, PHF12, TRAPPC5, SNU13, CAMK1, CAMKMT, TRAM1L1, VSX2, ZNF775, RPS6KB2,
CHRM2, NDNF, OSBPL7, IGSF9B, CC2D2A, SPO11, MRPL35, ZNF827, ATP9A, VPS39, TNFRSF13C, ANKAR, NLRP1, BCAP31, RHOC, IP6K3, TKTL2, LETMD1, MLEC, TNFRSF19, PPP4R3A, CCL5, DKFZP779J2370, EIF3G, MIB1,
TXNRD1, THBS2, COL8A1, CEP170, GLCCI1, TOE1, GXYLT1, BATF2, TCEAL5, GTF3C6, TRIM2, TRIM59, PP13004, ANKRD29, ZMYM5, APPL2, SLC35E3, ZYG11A, PKP3, FOXQ1, KRT16, NLRP6, ACTR5, MRFAP1, ATP5F1C,
ALPK2, AURKB, ZNF132, TMTC2, TCF21, PNKP, MCL1, RAB22A, ZNF750, ATP8B4, PGAP3, SMIM5, TTC19, RNASEH2C, BHLHA9, ZBTB11, NAIP, MKI67, HCRT, VBP1, SAMD7, PGM2L1, BTBD18, CCDC62, QRICH1,
OXSR1, GPI, RAB34, DDIT3, STAC, NDRG2, ZNF189, C1orf122, ADAMTSL3, SLC50A1, METTL21C, KRT24, TET2, RPL41, ZNF528, FBXW4, NIPSNAP3B, RRBP1, SEMA4G, SEMA4D, DBNDD1, ENTPD3, PLA2G6, HDAC10, NSUN3,
ZNF704, CGN, ZAP70, APOBEC3A, HMBOX1, SLC23A3, A8MW02, PRKAB2, MDN1, LACTB, RND3, CYP1B1, SLC25A39, CCDC28B, KLHDC7B, MT-CO2, COL22A1, LL0XNC01-19D8, DHX8, NEK9, SLC27A2, GPR21, SPART, DKK2, KLHDC9,
POLR3F, GTF2IRD2, COL14A1, FAIM2, ZNF844, R3HDM1, TGFBR3, PTPRA, GEMIN6, DMRTA1, HK2, DDB1, ADA2, GNPDA1, PLIN3, TMEM50A, NAB2, COX14, MRPL53, BLOC1S5, LAMB2, UFL1, LRFN5, TFAM, CDH6,
FAM135B, GPR108, GRSF1, SPEN, FOXA2, EPHA3, CDCP1, ST3GAL2, E9PE83, CSNK2A2, ITGAM, MRAS, MICOS10, IZUMO4, AQR, BNIP2, CBS, TPRX1, NHSL2, CXCR1, NOCT, PTEN, GOLPH3, TRO, KDSR,
NFU1, PRMT5, KRTAP25-1, PROZ, STAC3, CYP4V2, HMGCS1, SYT11, TMEM38B, PHACTR1, TMED3, ERF, ECT2L, ZNF408, TBC1D1, DGCR8, ALDH3A2, PIK3R3, FAM161B, FGFR1, UBE2E1, MALL, H4C1, KCNB1, DLC1,
NBL1, SYNDIG1, CD274, PLK3, LYRM7, HDAC11, PRTG, MYMK, PRG4, FRG1, ADAT2, PACRG, SYNJ2BP, TOPBP1, A1BG, SYNGR1, UPF2, TSSK3, COQ9, TPPP2, ZBTB4, PHOSPHO2, SAP30L, H3C15, TACO1,
EIF3C, SNX1, ECHDC3, OR51D1, PID1, PTPN9, ZP2, PTGES3, GLIS3, ZIC3, DHX58, JAG2, TMEM130, NUP153, GYS2, PBRM1, MED1, WDCP, PLXNB3, AEBP1, MELK, PCDHB8, NETO2, G3BP1, TUBB2B,
DEFB129, C5orf52, SPAG7, G6PC3, BOC, POLR3D, MTUS2, CAP1, NSG1, KIF9, USB1, ANKRD30A, WDPCP, SLC30A9, EBF4, VAMP1, TSPYL5, TSPAN33, NECAB3, RFNG, EFCAB5, TRIM14, C9orf72, ST3GAL1, MIR9-1HG,
HSPB6, GPAA1, KCNQ1, MYCT1, EPHX3, CNST, DDX1, TXNDC17, CIMAP2, NCEH1, AKT3, CYP2J2, NLE1, SLC66A3, GPX1, SYF2, ACAD11, SLC9B2, MIIP, FBXL6, DRC10, IGIP, ANK2, RWDD4, YPEL1,
FOLR2, HERPUD2, AKR1D1, GUSB, ZNF598, AURKA, APCS, RAB17, LAMB1, EFCAB8, ADCY5, CLRN3, MTA3, GCAT, ZNF35, MS4A2, AKR7A3, GSDME, PEAK3, NCLN, PIK3C3, PKD1L1, KIF17, H1-2, APOL5,
XRRA1, TDRD1, MRPL50, KCNG2, GDF2, NOL6, NDUFAF7, RINT1, MPHOSPH6, TSLIG3B, H4C2, CD101, GGACT, B9D2, SDC2, CANT1, BLVRA, SLC61A1, CCL17, SSX3, ARF6, LILRA3, CLSTN3, RCVRN, CCNJ,
TINAGL1, GLA, PLCB4, RBM11, SULT1A4, ATP1A4, ATPSCKMT, ROBO3, TRAPPC4, TMEM184B, MYO1H, CYP4F11, CHST5, FUBP1, ECE1, SLC3A2, SRRT, GPATCH2L, FAM184B, FZD4, DCUN1D5, SIX4, HPGDS, TRIM69, MT-ND2,
CBLC, FAM171B, GRTP1, MAML3, SPOCK3, ARL4D, MACC1, SPATA31F1, RFC1, PNKD, MRPS6, ZFAND1, ASB12, RGS10, SHROOM3, KANSL3, CFHR2, SAA1, CXCL11, F5H697, WRN, TTLL12, CCDC22, RANBP17, HIGD2A,
APOO, SPATA2, KRT6C, MPO, MIB2, PTER, GGPS1, LRRTM3, SRL, PVRIG, BUD31, CDR2L, PTPRE, H4C12, SLCO2A1, FUS, IMMT, RHBDD3, SH2D3C, RPL29, RBPMS2, CACTIN, MOB1B, RUNX2, TMT1A,
ANK1, CTDSPL, PODNL1, USP16, NFS1, OAS1, CHRAC1, AP5S1, ZNF669, C1QL2, TEKT1, PAX2, ARHGEF10L, FYB1, IFT172, FLCN, YJU2B, ERBB4, CCDC125, RPRML, NFE2, RHBDF2, MGAT4A, OGDHL, FSD2,
SPRY3, CYRIB, SP6, VPREB3, TNS1, GRAMD1B, SNX30, RRP15, CAMK4, IFFO1, GTF2B, ZNF74, FBXO6, NR4A1, ROM1, RER1, TXNDC9, PPFIBP2, PRR5-ARHGAP8, XPO6, DDT, PCDHB4, EGFL6, PDSS1, KLRD1,
JAKMIP1, ZNF500, DCST1, TAC3, ENPP2, H4C14, GDPD3, OTULINL, GALNT1, PIGF, MST1R, PAGE3, PRPF18, KTN1, TAF15, DISP2, MEGF9, MGMT, C2orf76, ICAM2, FXYD2, GTF2H2, FKBP10, TH, CERKL,
GLP2R, ABHD3, FRRS1, SETD7, TMEM170A, CCDC171, TRIM49B, NIPSNAP3A, KLB, CUL9, PDK4, TRANK1, GLO1, TMEM25, TNFRSF21, SMPDL3B, CPLANE1, NAPG, LAP3, IQCE, ANXA13, PRMT7, UBE2J2, RPUSD2, PEX13,
SLC26A4, ZNF532, PLEKHB2, GJB3, BOLA3, C11orf68, ADAMTS3, CLN6, GSX1, SAMD9L, COXFA4L2, ADO, SLC35E2A, NAV2, SDS, CDON, KCTD1, ATP12A, NDUFB1, ZNF37A, NAP1L1, TSPAN19, SACK1A, TOMM5, VIPAS39,
ARPC5, CORO1C, NAP1L2, EPB42, TREX1, PSMA6, SCAP, C19orf38, STX12, GNGT2, SOCS5, SOAT1, NOP10, MOXD1, Q8NAS8, COX6A1, OTOP2, DEMA1, IL36B, ASPSCR1, PPP3CC, NAGLU, CFAP54, SLAMF6, MROH2A,
ARL4C, FMN2, CFAP90, B4GALT7, RPL32, TMEM59L, UBE3A, ZNF622, RNF216, SECISBP2, COL6A2, EPHX4, GPR34, MGP, NPRL2, MORF4L1, PPP1R21, MTMR9, UQCRB, CD300C, ADGRF3, AFG2B, CATSPERB, SERP2, CDK11A,
TIGD5, FLVCR2, HTR1A, MNT, TRIM3, ESCO2, ITM2B, WASF2, NUGGC, DIS3L2, RPL7A, PTPRG, CYP7B1, PDZK1, TMEM139, MFAP5, MRPS31, ZCWPW1, NGEF, PKM, ATF7IP, NR5A2, SELPLG, DTX4, VRK2,
FAM174C, PPIE, LTB4R, CCL2, POP5, NPHP1, IGFBP2, SULT1C3, CCL11, SCRT1, TMEM184C, ARMH4, OTUD1, ZNF91, FAM86B1, HROB, PAQR8, PHKA1, SIKE1, SRRM3, NDUFV3, CT45A5, GALNT11, SNX2, SF3B5,
SLC41A3, TGFB3, PLAAT1, CENPW, H3C6, CYP26B1, LINC02898, LILRA1, CKS2, STIP1, QPCTL, IGF2R, EXTL2, ATXN7L3, EFNA2, MRAP, MCOLN3, MEOX2, TIMCC, CLDN4, PCNX1, FN3KRP, PEF1, PCM1, KCNQ3,
SELENON, C6orf47, AKAP17A, TSPAN14, COL1A1, TBK1, DPH7, CIDEC, QPCT, CES3, MRPL44, RGPD4, MTRFR, TMBIM1, RMDN3, NDST4, MARCO, U2SURP, GIMAP7, NBPF14, CACNA2D3, MMS22L, USP15, CT47A12, RNF114,
ADAMTS9, ZC2HC1C, PHF20, INSRR, A2BGT6, HAX1, MT-ATP8, TMEM61, ZNG1F, POM121L7P, RABGGTB, MFRP, ZNF213, OBI1, COX7A2L, DRC4, CACNB2, ZNF214, GEMIN8, ITGB1BP1, ATAD1, C1orf52, RNF212, PRSS54, LSM4,
PLA2G4D, NHSL1, TACC2, PRELP, MISP, IFITM5, SKP2, RGL4, ARL6IP6, TMEM64, SNF8, PALM, ETFA, C8G, BCL9, DDAH1, TARS1, CCNYL1, SCAMP5, LASP1, TAGAP, COL6A5, PEG10, CRYBG3, DSG4,
C14orf93, TSTD2, PLCD4, ADGRA2, CHAF1A, NR2C1, COMMD9, CRPPA, PIGN, GPBP1, ABITRAM, EPAS1, NDRG4, VAV3, TTPAL, B4GALNT3, ZNF831, PDE10A, CACNA2D1, RPL10, DAGLB, GORAB, MFHAS1, FBXO27, TGIF2,
SLAMF8, HSD17B12, KLHL5, CLPSL2, HLA-DQB2, TOMM22, TMEM160, DUSP2, HSPA13, VASP, TFE3, ALDOB, AAMP, TRMT2B, PGAM2, ARK2C, EPC2, SLC2A4RG, H2BW1, MYF6, STEAP3, PFKP, RIDA, RABEP2, SLC66A1LP,
CCDC122, GUCY2C, CAMTA2, SHE, EPB41L1, MRPL41, TEX22, SNAPC3, GGN, DCTN5, TFDP1, MUC2, ZNF222, ADGRF1, RMND1, TBPL2, B3GNT1, CDS1, GDAP2, SENP2, PFKM, ERCC8, ANKRD31, GPR39, GPR157,
DNAAF11, TMEM187, ZNF248, FRG2C, ZNF543, PON3, NCAPH, MRPL34, SPAG4, AMIGO2, TMEM115, DCLK2, AGPAT2, LOC101060440, KRT36, JMJD6, PRKAR2A, MYO5C, CDIPT, NFKBIB, ORC2, TBC1D12, SVOPL, GAPT, SPOUT1,
SPEF2, SUPT3H, NRG1, ALYREF, BCL7A, ZKSCAN3, EZH1, SEC24C, TUBA3C, TRH, BCL2L11, ZNF383, SUMO2, USE1, SLC9A2, CXXC1, PRPF6, TAF3, ARHGAP15, CFTR, STON1, DHPS, EPM2AIP1, VNN3P, UBE2R2,
SEC31B, BLNK, CPNE6, MSH6, GATM, PIK3C2B, CD300LF, ZNF268, CYP24A1, KRTCAP3, VPS52, PRNP, SFRP5, RNMT, PLET1, GSTM1, WDR48, ABCC1, RBM48, FAM220A, CCDC184, HGH1, BORCS6, MTMR4, SYT5,
ADIPOQ, MAD1L1, HRAS, C11ORF48, MT-ATP6, C17orf78, MPDZ, KCNJ5, PDS5B, GOT1, ACYP1, RUNX1, LAMP3, REX1BD, HAGH, BAG5, CD276, KRT73, NLRP4, RAD23A, TSKU, CKMT1A, TOP1, IFNAR1, TEX2,
GAS6, CAPRIN1, MACROH2A1, LINC03122, CDC123, HCN4, BDP1, ZFAND3, CLU, ZDHHC3, ERLIN1, SOX11, KMO, ITPR1, AFMID, PSME4, NR1H4, P3H2, PCOLCE, SLC25A43, TMEM190, ANKRD27, APOBR, RTP5, SMS,
PLGRKT, REEP6, RDX, SLC7A7, CLOCK, XKR6, PPP1R16A, H7C4H0, MAK16, SWT1, PTPN13, NT5C2, RAD51AP2, SP9, TPST1, MORF4L2, PELI3, POU2AF1, SUB1, WIF1, RUNX3, COL15A1, HSD3B1, MBD3L1, MFSD6,
DUSP26, SSBP1, PRR11, TMEM102, ASCC3, ATXN7, PEAK1, TRIT1, ESYT2, BAIAP3, RAB7A, SOX7, NANS, TRPM1, ACTBL2, NPY, KIF2C, NEURL1B, LAMTOR1, ZNF239, UCP2, TMEM39B, SULT2A1, PEX11B, CA13,
SDK1, ZNF256, ZCCHC14, ARHGAP9, MYCBPAP, KRT2, CA14, TAGLN, NCAPG2, TUSC2, CES4A, QRFPR, CCDC69, CTNNB1, LEF1, COL4A3, CIRSR, SATB2, SPANXN4, BPIFB3, POLR3A, LHFPL5, LILRB1, CTNND1, LNX2,
TNFRSF1A, CD1A, ADAD2, C1GALT1C1, CATSPERT, FBXO32, GIGYF2, NCOR1, F2, LRRC63, ERBB3, RARRES2, PAQR3, PRADC1, EXT2, ACTL6A, ZNF382, RGL2, ALOX15, QTRT1, BMS1, SRSF9, YU007, PYROXD2, DNMT1,
NIBAN1, RSF1, PABPC4, RNF181, DNAH8, COX7A2, ATP4A, AGK, EIF4E2, CCDC142, ELOVL7, CASP6, ASCL4, CT45A2, LONP2, MRPS14, BCAS1, CSKMT, PPP4R3B, S100A6, EPOP, CSPG5, SLC38A9, KCNC3, HTR1F,
AFM, SIRPB1, ZNF695, SYNE3, KMT5B, PGF, IFT54, TAF1C, CIMAP3, UCKL1, C7orf57, C1orf54, INSYN1, GINM1, VPS26C, DRC11, PTPRO, PLXNA1, LBR, ACVR1, SFRP4, KDM4E, IL4R, CDK13, FAM234B,
BKGD, SLC7A2, PWP2, URB1, UBQLN4, AFG2A, FXR2, FAM227B, MLPH, FHIP2A, MARCHF10, LRTM2, GTF3C3, ACOT11, UBTF, CRIPAK, TRPV2, CARD16, FLNB, VTI1A, CLIC1, UPF3B, ZNF280D, PKD2, ATG4B,
KICS2, OTOF, MRPL58, YPEL5, KCNQ2, CCDC83, TBC1D24, TRPC4AP, EMC9, CRIP2, CYP4X1, KRTAP9-2, MRE11, TCEAL7, FANCA, FUT3, KDM5B, CEP85L, ZNF429, NADK2, ZNF837, SMARCAD1, GLMP, CLMB, USP6NL,
EFNB3, SLC19A2, TIMM29, ANGEL2, RNF5, UBE3B, MAGEH1, CCL21, IL2RG, KCNK5, NOS2, TMEM163, PLSCR5, SRPX, USP17L2, NUP160, HOMEZ, ARAP2, SPTBN5, C1QTNF1, KANSL1, LCP1, SLC25A44, MAPK6, ACTR1A,
ZBTB24, MYEOV, CASP16P, EGR1, GRHL2, SYT4, RND1, BTBD8, ABHD6, MAGEE1, EPCIP-AS1, ANP32B, OMA1, VDAC2, BTRC, CZIB, HSPBAP1, POLR2J3, DYNLT2, LNPK, CA4, YWHAG, CPSF1, PDLIM1, FLOT1,
TAS1R1, PARP2, BDH1, ACSM2B, MGAT1, EXOSC4, AXL, NEUROD1, HPS1, MCC, CLDN6, TSEN34, PLXDC2, CCDC9, C6orf163, BIRC8, KRT78, VMA22, DACT2, EGFL7, MTCH2, NOD2, PUS10, LRRIQ1, SNW1
